# PMC6434238 F2

Organism: Homo sapiens
Source: Enrichr library PFOCR Pathways 2023
Set type: genes read from a pathway figure of a published paper
Resource: https://pfocr.wikipathways.org/

Genes (42):
- AKT3 (AKT serine/threonine kinase 3)
- CALML6 (calmodulin like 6)
- CAMK2A (calcium/calmodulin dependent protein kinase II alpha)
- CCND1 (cyclin D1)
- CCND2 (cyclin D2)
- CDK2 (cyclin dependent kinase 2)
- CDKN1B (cyclin dependent kinase inhibitor 1B)
- E2F1 (E2F transcription factor 1)
- FGF2 (fibroblast growth factor 2)
- FGFR2 (fibroblast growth factor receptor 2)
- FOXO3 (forkhead box O3)
- GRB2 (growth factor receptor bound protein 2)
- GRIN2A (glutamate ionotropic receptor NMDA type subunit 2A)
- GSK3B (glycogen synthase kinase 3 beta)
- GYS2 (glycogen synthase 2)
- IGF1R (insulin like growth factor 1 receptor)
- JRK (Jrk helix-turn-helix protein)
- JUP (junction plakoglobin)
- KRAS (KRas proto-oncogene, GTPase)
- MAP3K14 (mitogen-activated protein kinase kinase kinase 14)
- NRAS (NRAS proto-oncogene, GTPase)
- PIK3R2 (phosphoinositide-3-kinase regulatory subunit 2)
- PIK3R5 (phosphoinositide-3-kinase regulatory subunit 5)
- PPP1CC (protein phosphatase 1 catalytic subunit gamma)
- PPP1CCB
- PPP1R12A (protein phosphatase 1 regulatory subunit 12A)
- PPP1R1A (protein phosphatase 1 regulatory inhibitor subunit 1A)
- PPP2R5C (protein phosphatase 2 regulatory subunit B'gamma)
- PPP3CA (protein phosphatase 3 catalytic subunit alpha)
- PPP3R1 (protein phosphatase 3 regulatory subunit B, alpha)
- PTEN (phosphatase and tensin homolog)
- RARA (retinoic acid receptor alpha)
- RB1 (RB transcriptional corepressor 1)
- RBL2 (RB transcriptional corepressor like 2)
- RPS6KA1 (ribosomal protein S6 kinase A1)
- SEMA3B (semaphorin 3B)
- SLC38A3 (solute carrier family 38 member 3)
- SMAD4 (SMAD family member 4)
- SOS1 (SOS Ras/Rac guanine nucleotide exchange factor 1)
- UBXN8 (UBX domain protein 8)
- YLPM1 (YLP motif containing 1)
- ZFTA (zinc finger translocation associated)

Study: PMC6434238
